determination of ventral identity
Sus scrofa, Gene Ontology annotations

The regionalization process that results in the determination of the identity of part of an organism or organ where those parts are of the type that occur in the ventral region. Identity is considered to be the aggregate of characteristics by which a structure is recognized.

Identifier: GO:0048264
Synonyms: determination of abaxial identity
Parent terms: is a dorsal/ventral pattern formation; part of determination of dorsal/ventral asymmetry
Aspect: biological process
Evidence codes: IBA biological aspect of ancestor

Genes annotated directly (1):
- AIDA (axin interactor, dorsalization associated): involved in, IBA
